GO term: arylformamidase activity
Species: Homo sapiens
Database: Gene Ontology annotations
Description: Catalysis of the reaction: N-formyl-L-kynurenine + H2O = formate + L-kynurenine.
Identifier: GO:0004061
Parent terms: is a hydrolase activity, acting on carbon-nitrogen (but not peptide) bonds, in linear amides
Aspect: molecular function
Evidence codes: IEA electronic annotation

Genes annotated directly (1):
- AFMID (arylformamidase): enables, IEA
